# congenital myasthenic syndrome 11

Organism: Danio rerio
Source: Alliance of Genome Resources disease annotations
Evidence codes: IEA electronic annotation

A congenital myasthenic syndrome characterized by autosomal recessive inheritance of low amplitude of the miniature endplate potential and current resulting from deficiency of Acetylcholine Receptor (AChR) at the endplate that has material basis in homozygous or compound heterozygous mutation in the RAPSN gene on chromosome 11p11.

Associated genes (1):
- rapsn (receptor-associated protein of the synapse, 43kD): implicated via orthology, IEA based on RAPSN (Hsa), Rapsn (Mmu)

Identifier: DOID:0110675
Synonyms: CMS11; CMS1E; CMS IE; congenital myasthenic syndrome 11 associated with acetylcholine receptor deficiency; congenital myasthenic syndrome 1E; congenital myasthenic syndrome IE
Parent terms: is a autosomal recessive disease; is a congenital myasthenic syndrome; is a Congenital Myasthenic Syndrome, with Facial Dysmorphism, associated with Acetylcholine Receptor Deficiency
